# Acrodysostosis 1 with or without hormone resistance

Organism: Homo sapiens
Source: GenCC gene-disease validity submissions

Genes (1):
- PRKAR1A (protein kinase cAMP-dependent type I regulatory subunit alpha): strong (autosomal dominant, Ambry Genetics); strong (autosomal dominant, Labcorp Genetics (formerly Invitae)) PMID:21651393 PMID:22464250; definitive (autosomal dominant, G2P) PMID:21651393 PMID:22464250; strong (autosomal dominant, PanelApp Australia) PMID:10973256 PMID:11115848

Identifier: MONDO:0007044
